# embryonic heart tube formation (GO:0003144)

Organism: Danio rerio
Source: FishEnrichr library GO Biological Process GeneRIF Predicted zscore
Set type: genes predicted for the term from their co-expression with genes already linked to it

Genes (79):
- actc2 (actin, alpha, cardiac muscle 2)
- actn2b (actinin, alpha 2b)
- ahr2 (aryl hydrocarbon receptor 2)
- bag3 (BAG cochaperone 3)
- bmp10 (bone morphogenetic protein 10)
- cav1 (caveolin 1)
- ccdc80 (coiled-coil domain containing 80)
- cdh5 (cadherin 5)
- crip2 (cysteine rich protein 2)
- dtnba (dystrobrevin, beta a)
- dusp6 (dual specificity phosphatase 6)
- egfl7 (EGF like domain multiple 7)
- ehd1b (EH domain containing 1b)
- eng (endoglin)
- epas1b (endothelial PAS domain protein 1b)
- fermt2 (FERM domain containing kindlin 2)
- flt1 (fms related receptor tyrosine kinase 1)
- gas6 (growth arrest specific 6)
- gata5 (GATA binding protein 5)
- gata6 (GATA binding protein 6)
- heg1 (heart development protein with EGF like domains 1)
- hes1 (hes family bHLH transcription factor 1)
- hspb11 (heat shock protein, alpha-crystallin-related, b11)
- hspb7 (heat shock protein family B (small) member 7)
- igf2b (insulin like growth factor 2b)
- igfbp6b (insulin like growth factor binding protein 6b)
- il4r.1 (interleukin 4 receptor, tandem duplicate 1)
- il6st (interleukin 6 cytokine family signal transduce)
- itga5 (integrin subunit alpha 5)
- jam3b (junctional adhesion molecule 3b)
- kank3 (KN motif and ankyrin repeat domains 3)
- kcnh6a (potassium voltage-gated channel subfamily H member 6a)
- kdr (kinase insert domain receptor (a type III receptor tyrosine kinase))
- kdrl (kinase insert domain receptor like)
- klf6a (KLF transcription factor 6a)
- ldb3a (LIM domain binding 3a)
- lrrc39 (leucine rich repeat containing 39)
- ltbp3 (latent transforming growth factor beta binding protein 3)
- mcamb (melanoma cell adhesion molecule b)
- mical2a (microtubule associated monooxygenase, calponin and LIM domain containing 2a)
- msna (moesin a)
- msrb3 (methionine sulfoxide reductase B3)
- mustn1b (musculoskeletal, embryonic nuclear protein 1b)
- myo18ab (myosin XVIIIA b)
- myo1cb (myosin Ic, paralog b)
- myo1ea (myosin IEa)
- nkx2-5 (NK2 homeobox 5)
- notch1b (notch receptor 1b)
- nppa (natriuretic peptide A)
- nppb (natriuretic peptide B)
- pard6gb (par-6 family cell polarity regulator gamma b)
- plod1a (procollagen-lysine, 2-oxoglutarate 5-dioxygenase 1a)
- popdc1 (popeye domain cAMP effector 1)
- popdc2 (popeye domain cAMP effector 2)
- ppp2r3a (protein phosphatase 2, regulatory subunit B'', alpha)
- prdm5 (PR domain containing 5)
- rhoua (ras homolog family member Ua)
- rnf207b (ring finger protein 207b)
- rock2a (rho-associated, coiled-coil containing protein kinase 2a)
- ror2 (receptor tyrosine kinase-like orphan receptor 2)
- rpl22 (ribosomal protein L22)
- septin9a (septin 9a)
- serpine1 (serpin peptidase inhibitor, clade E (nexin, plasminogen activator inhibitor type 1), member 1)
- smad1 (SMAD family member 1)
- socs3a (suppressor of cytokine signaling 3a)
- spry4 (sprouty homolog 4 (Drosophila))
- stat3 (signal transducer and activator of transcription 3 (acute-phase response factor))
- tbx20 (T-box transcription factor 20)
- tgfb2 (transforming growth factor, beta 2)
- tgfb3 (transforming growth factor, beta 3)
- tmem88a (transmembrane protein 88 a)
- tnfrsf1a (tumor necrosis factor receptor superfamily, member 1a)
- tnnt2a (troponin T type 2a (cardiac))
- tpm4a (tropomyosin 4a)
- trim63a (tripartite motif containing 63a)
- trpv4 (transient receptor potential cation channel, subfamily V, member 4)
- tspan36 (tetraspanin 36)
- uqcrb (ubiquinol-cytochrome c reductase binding protein)
- yap1 (Yes1 associated transcriptional regulator)
